Organism: Homo sapiens
Source: ChEA3 tissue library, muscle
Content: genes co-expressed with the factor in samples of this tissue

Co-expressed genes (300):
TOPORS, MSANTD4, ETAA1, TBK1, NBN, CMTR2, SKIC3, ZBTB41, STAM2, BBS10, SHOC2, GTF2H1, ZNF45, EXOC1, RBM45, WASHC4, ZNF221, BNIP2, KIAA1586, ARHGAP12, APPBP2, SMARCAD1, RNF6, RPS6KC1, TBCEL,
PIGN, CSNK1G3, GNPDA2, ZZZ3, TMEM184C, ZBTB24, AQR, SRBD1, ZNF184, AL109923.1, RP11-210N13.1, ASCC3, CEP162, ANKRD13C, ZNF484, DNAJC13, SNX14, SPART, ZNF148, AGGF1, DYNC2H1, SAR1A, ZBTB1, ARFIP1, HPS5,
GTF2E1, PRPF40A, SLC30A6, RP11-717K11.2, DCAF17, PAFAH1B2, ERCC6L2, MFAP3, COG3, DHX29, ZNF613, LIN7C, SLC39A9, BTBD10, LCA5, CFAP97, MAN1A2, ATMIN, SMC6, BROX, VPS4B, NOC3L, ZNF654, PIBF1, ZSCAN20,
RO60, ASB7, BAG5, SOCS4, SMU1, ZNF227, VMA21, ZFR, ANKIB1, SLC35F5, ZNF229, UHMK1, DNAJC3, ZNF35, PTAR1, RELCH, ZNF699, TBL1XR1, CHM, ZNF879, KLHL11, ZNF155, ZNF223, POLR1F, TAF2,
TMTC3, GOPC, ZNF260, ATP11B, PDS5A, ATL3, CEP295, EDEM3, FSBP, TENT4B, RAB22A, CEP120, BCLAF1, PSD3, RAB3GAP1, SHLD2, POLK, PRKAA1, EIF2S1, TRMT5, ADAM10, GTF2A1, ZMPSTE24, TMX3, PALB2,
TRPM7, ATF2, AP4E1, KATNAL1, VPS41, ZUP1, BLZF1, RAB3GAP2, DNAJB14, ZMYM4, ODR4, PRMT9, TRAK2, HIF1A, PHACTR2, UBA6, SCFD1, RARS1, PDGFC, HEATR5A, TPR, XRN2, KLHL20, FOXN2, ZNF81,
FKTN, FHIP2A, BBS12, ZBTB6, ZSCAN12, ZNF616, PPP4R3B, ATR, PPWD1, TIGD6, RASSF8, RP11-598P20.3, TRUB1, ZNF180, TASOR, ARHGAP18, SBNO1, ATP7A, SNX6, AGPS, POT1, ACAP2, TGS1, RBBP9, PDZD8,
IMPACT, CRNKL1, WAPL, IFIT5, PIGK, RLIM, MTDH, ZMYM1, MSH3, RP11-192M23.1, RBM27, ZNF226, TTC14, BBX, ZNF510, TMOD3, ACSL3, ACTR8, FRS2, ZNF287, SMAD5, TRIP11, ARB2A, TUT7, EVI5,
SLC38A2, WDR36, SACM1L, EXOC5, STT3B, PIK3CA, CHIC1, CDC40, TCP11L1, GOLGB1, ZNF134, BBS7, R3HCC1L, SLFN12, ZNF559-ZNF177, LMBRD2, ATP5PBP1, PGGT1B, WDFY1, FIP1L1, EEA1, TBC1D23, UFM1, WDR11, ZNF614,
AP1AR, MFN1, ATM, SLFN5, PHF14, ADAMTS6, DSTNP1, FER, MLH3, PANK2, NUDCD1, ARID4B, RECQL, MIS18BP1, RBAK, GOLM2, ZNF304, PDCL, ERCC6, ZFP30, RPE, SECISBP2L, ZNF845, FAM111A, TBC1D19,
CREB1, REEP3, PPP4R2, KRCC1, BCAT1, LEMD3, ZFP28, KDM5A, GDI2, C1GALT1C1, IFT74, VIRMA, ZNF350, TTC3P1, ZNF624, RP11-432B6.3, UTP25, ZNF805, WRN, WDR5B, RP11-317B17.4, DSEL, SEC23A, MOB1A, SNX25,
ZDHHC17, RAB11FIP2, DCUN1D4, ATP6V1A, RP1-39G22.4, COG6, TMCO1, EIF2AK2, FBXO8, RNGTT, SLC71A1, LIN54, SEPSECS, ITCH, ZNF189, APLF, TMX1, AHR, ZNF836, HCFC2, LEO1, NUP54, BLID, STXBP5, CCDC102B

Transcription factor: ZNF112 (zinc finger protein 112)
